GO term: proteasome binding
Species: Rattus norvegicus
Database: Gene Ontology annotations
Description: Binding to a proteasome, a large multisubunit protein complex that catalyzes protein degradation.
Identifier: GO:0070628
Parent terms: is a protein-containing complex binding
Aspect: molecular function
Evidence codes: IBA biological aspect of ancestor; IDA direct assay; IEA electronic annotation; IPI physical interaction; ISO sequence orthology; ISS sequence or structural similarity

Genes annotated directly (10):
- Bag6 (BAG cochaperone 6): enables, ISS; ISO
- Id1 (inhibitor of DNA binding 1): enables, IPI with Psmd4 PMID:23831032
- Psmb9 (proteasome 20S subunit beta 9): enables, IDA PMID:11295489
- Psme4 (proteasome activator subunit 4): enables, IEA
- Psmf1 (proteasome inhibitor subunit 1): enables, IEA; ISS; ISO
- Rad23a (RAD23 nucleotide excision repair protein A): enables, IBA
- Rad23b (RAD23 nucleotide excision repair protein B): enables, IBA
- Ubac1 (UBA domain containing 1): enables, ISS; ISO
- Ubd (ubiquitin like modifier D): enables, IEA; ISS; IBA; ISO
- Wfs1 (wolframin ER transmembrane glycoprotein): enables, IDA PMID:20160352

Genes annotated directly: enables, IEA; ISO (5):
- Ecpas (Ecm29 proteasome adaptor and scaffold)
- Psmd14 (proteasome 26S subunit, non-ATPase 14)
- Sacs (sacsin molecular chaperone)
- Uchl5 (ubiquitin C-terminal hydrolase L5)
- Zfand1 (zinc finger AN1-type containing 1)

Genes annotated directly: enables, ISO (5):
Adrm1, Dnajb2, Psmg1, Usp13, Usp14
